# congenital disorder of glycosylation Ia

Organism: Xenopus tropicalis
Source: Alliance of Genome Resources disease annotations
Evidence codes: IEA electronic annotation

A congenital disorder of glycosylation I that is characterized by a severe encephalopathy with axial hypotonia, abnormal eye movement, pronounced psychomotor retardation, peripheral neuropathy, cerebellar hypoplasia, and retinitis pigmentosa and has material basis in homozygous or compound heterozygous mutation in the gene encoding phosphomannomutase-2 on chromosome 16p13.

Associated genes (5):
- pmm2 (phosphomannomutase 2): implicated via orthology, IEA based on PMM2 (Hsa), SEC53 (Sce)
- igfals (insulin like growth factor binding protein acid labile subunit): marker via orthology, IEA based on IGFALS (Hsa)
- igf1 (insulin like growth factor 1): marker via orthology, IEA based on IGF1 (Hsa)
- igf2 (insulin like growth factor 2): marker via orthology, IEA based on IGF2 (Hsa)
- pmm1 (phosphomannomutase 1): implicated via orthology, IEA based on SEC53 (Sce)

Identifier: DOID:0080552
Synonyms: carbohydrate-deficient glycoprotein syndrome type 1A; carbohydrate-deficient glycoprotein syndrome type Ia; CDG1A; CDG Ia; CDGIa; congenital disorder of glycosylation 1a
Parent terms: is a congenital disorder of glycosylation type I; is a autosomal recessive disease
